# central retinal vein occlusion

Organism: Homo sapiens
Source: Rat Genome Database disease ontology annotations
Evidence codes: IDA direct assay; ISO sequence orthology

An obstruction occurring within the central retinal vein, which is the sole venous drainage source of the retina.

Genes annotated directly (2):
- PROC (protein C, inactivator of coagulation factors Va and VIIIa): treatment, IDA PMID:20688738
- SERPINF1 (serpin family F member 1): ISO PMID:21487926

Identifier: DOID:2450
Synonyms: central retinal vein thrombosis; CRVO; CRVT
Parent terms: is a retinal vein occlusion
